CES2
Homo sapiens, miEAA, miRTarBase mature

microRNAs (62):
- hsa-miR-106b-5p
- hsa-miR-1200
- hsa-miR-1207-5p
- hsa-miR-1252-5p
- hsa-miR-1297
- hsa-miR-1321
- hsa-miR-18a-3p
- hsa-miR-1915-3p
- hsa-miR-1976
- hsa-miR-26a-5p
- hsa-miR-26b-5p
- hsa-miR-3202
- hsa-miR-3689d
- hsa-miR-3714
- hsa-miR-3915
- hsa-miR-3928-3p
- hsa-miR-4270
- hsa-miR-4279
- hsa-miR-4324
- hsa-miR-4434
- hsa-miR-4441
- hsa-miR-4465
- hsa-miR-4476
- hsa-miR-4516
- hsa-miR-4710
- hsa-miR-4722-3p
- hsa-miR-4726-3p
- hsa-miR-4739
- hsa-miR-4756-5p
- hsa-miR-4763-3p
- hsa-miR-4779
- hsa-miR-544b
- hsa-miR-5571-5p
- hsa-miR-5697
- hsa-miR-5703
- hsa-miR-605-3p
- hsa-miR-629-3p
- hsa-miR-660-3p
- hsa-miR-6727-3p
- hsa-miR-6747-3p
- hsa-miR-6754-5p
- hsa-miR-6760-5p
- hsa-miR-6764-5p
- hsa-miR-6770-5p
- hsa-miR-6791-3p
- hsa-miR-6805-5p
- hsa-miR-6808-5p
- hsa-miR-6829-3p
- hsa-miR-6840-3p
- hsa-miR-6851-5p
- hsa-miR-6869-5p
- hsa-miR-6876-5p
- hsa-miR-6878-5p
- hsa-miR-6880-5p
- hsa-miR-6893-5p
- hsa-miR-7106-5p
- hsa-miR-7515
- hsa-miR-765
- hsa-miR-7847-3p
- hsa-miR-7854-3p
- hsa-miR-92a-3p
- hsa-miR-940
